BRCA1
Homo sapiens, Harmonizome dataset NURSA Protein-Protein Interactions

breast cancer 1, early onset. This gene encodes a nuclear phosphoprotein that plays a role in maintaining genomic stability, and it also acts as a tumor suppressor. The encoded protein combines with other tumor suppressors, DNA damage sensors, and signal transducers to form a large multi-subunit protein complex known as the BRCA1-associated genome surveillance complex (BASC). This gene product associates with RNA polymerase II, and through the C-terminal domain, also interacts with histone deacetylase complexes. This protein thus plays a role in transcription, DNA repair of double-stranded breaks, and recombination. Mutations in this gene are responsible for approximately 40% of inherited breast cancers and more than 80% of inherited breast and ovarian cancers. Alternative splicing plays a role in modulating the subcellular localization and physiological function of this gene. Many alternatively spliced transcript variants, some of which are disease-associated mutations, have been described for this gene, but the full-length natures of only some of these variants has been described. A related pseudogene, which is also located on chromosome 17, has been identified. [provided by RefSeq, May 2009] (NCBI Entrez Gene Database, 672)

Link: http://www.ncbi.nlm.nih.gov/gene/672
Set type: interacting protein
Association: protein-protein associations by co-occurrence of proteins in complexes recovered using IP-MS
Measurement: protein complex by immuno-precipitation followed by mass spectrometry

Genes (1):
- BARD1 (BRCA1 associated RING domain 1)
